Aggressive Fibromatosis
Homo sapiens, Rat Genome Database disease ontology annotations

A childhood counterpart of abdominal or extra-abdominal desmoid tumors, characterized by firm subcutaneous nodules that grow rapidly in any part of the body but do not metastasize. The adult form of abdominal fibromatosis is FIBROMATOSIS, ABDOMINAL. (Stedman, 25th ed)

Identifier: DOID:9003291
Synonyms: Aggressive Fibromatoses; Desmoid; Desmoids
Parent terms: is a fibroma
Child terms with annotated genes: hereditary desmoid disease (2)
Evidence codes: EXP inferred from experiment; IAGP association of genotype and phenotype; IEP expression pattern

Genes annotated directly (4):
- TNF (tumor necrosis factor): EXP from CTD PMID:19944662
- APC (APC regulator of Wnt signaling pathway): EXP from CTD PMID:11816139
- SERPINE1 (serpin family E member 1): susceptibility, IAGP PMID:17160433
- CCN2 (cellular communication network factor 2): IEP PMID:19366727

Further genes annotated to more specific terms (1):
CTNNB1
